Organism: Homo sapiens
Source: Harmonizome dataset MotifMap Predicted Transcription Factor Targets
Set type: transcription factor
Association: target gene-transcription factor associations predicted using known transcription factor binding site motifs
Measurement: association by computational motif search

Genes (129):
- LOC440040
- CPNE9 (copine family member 9)
- ACAP3 (ArfGAP with coiled-coil, ankyrin repeat and PH domains 3)
- SLC12A5 (solute carrier family 12 member 5)
- SLC12A1 (solute carrier family 12 member 1)
- ZNF653 (zinc finger protein 653)
- BEX2 (brain expressed X-linked 2)
- CNGA3 (cyclic nucleotide gated channel subunit alpha 3)
- CEP15 (centrosomal protein 15)
- ACTA1 (actin alpha 1, skeletal muscle)
- PENK (proenkephalin)
- GOLGA7B (golgin A7 family member B)
- FAM78B (family with sequence similarity 78 member B)
- SPTBN4 (spectrin beta, non-erythrocytic 4)
- CRYBA2 (crystallin beta A2)
- DVL1 (dishevelled segment polarity protein 1)
- ANKRD34C (ankyrin repeat domain 34C)
- GPR6 (G protein-coupled receptor 6)
- SRM (spermidine synthase)
- RPS6KB2 (ribosomal protein S6 kinase B2)
- DDX25 (DEAD-box helicase 25)
- PRNT (prion locus lncRNA, testis expressed)
- CNTNAP2 (contactin associated protein 2)
- RXFP3 (relaxin family peptide receptor 3)
- NABP2 (nucleic acid binding protein 2)
- CHAT (choline O-acetyltransferase)
- BEX1 (brain expressed X-linked 1)
- CYP11B2 (cytochrome P450 family 11 subfamily B member 2)
- HTR5A (5-hydroxytryptamine receptor 5A)
- DLG4 (discs large MAGUK scaffold protein 4)
- MIR212 (microRNA 212)
- HCN3 (hyperpolarization activated cyclic nucleotide gated potassium channel 3)
- KRT86 (keratin 86)
- CHGA (chromogranin A)
- CYP27B1 (cytochrome P450 family 27 subfamily B member 1)
- VSTM2L (V-set and transmembrane domain containing 2 like)
- SLC6A5 (solute carrier family 6 member 5)
- RPH3A (rabphilin 3A)
- ST8SIA3 (ST8 alpha-N-acetyl-neuraminide alpha-2,8-sialyltransferase 3)
- CTXN2 (cortexin 2)
- POU4F3 (POU class 4 homeobox 3)
- NPPC (natriuretic peptide C)
- PAQR4 (progestin and adipoQ receptor family member 4)
- STMN2 (stathmin 2)
- NMS (neuromedin S)
- GAD2 (glutamate decarboxylase 2)
- VWC2L (von Willebrand factor C domain containing 2 like)
- SLC35A1 (solute carrier family 35 member A1)
- KRT14 (keratin 14)
- NRSN1 (neurensin 1)
- HNF1A (HNF1 homeobox A)
- SLC17A6 (solute carrier family 17 member 6)
- TMEM181 (transmembrane protein 181)
- RPRM (reprimo, TP53 dependent G2 arrest mediator homolog)
- GRIA2 (glutamate ionotropic receptor AMPA type subunit 2)
- CACNA1B (calcium voltage-gated channel subunit alpha1 B)
- ZNF638 (zinc finger protein 638)
- MIR4475 (microRNA 4475)
- TMEM178B (transmembrane protein 178B)
- PRMT8 (protein arginine methyltransferase 8)
- NPAS4 (neuronal PAS domain protein 4)
- FBLL1 (fibrillarin like rRNA 2'-O-methyltransferase 1)
- STMN4 (stathmin 4)
- SFXN3 (sideroflexin 3)
- FGD2 (FYVE, RhoGEF and PH domain containing 2)
- OTOA (otoancorin)
- TCEAL6 (transcription elongation factor A like 6)
- SCN2A (sodium voltage-gated channel alpha subunit 2)
- SKAP1 (src kinase associated phosphoprotein 1)
- LOC200726
- BEX4 (brain expressed X-linked 4)
- PCSK2 (proprotein convertase subtilisin/kexin type 2)
- HPCA (hippocalcin)
- CRIP2 (cysteine rich protein 2)
- CDH23 (cadherin related 23)
- SNAP25 (synaptosome associated protein 25)
- HCN2 (hyperpolarization activated cyclic nucleotide gated potassium and sodium channel 2)
- TUBB3 (tubulin beta 3 class III)
- MIR124-3 (microRNA 124-3)
- TMCO4 (transmembrane and coiled-coil domains 4)
- KCNH8 (potassium voltage-gated channel subfamily H member 8)
- SST (somatostatin)
- ATP6V0A1 (ATPase H+ transporting V0 subunit a1)
- MIR124-2 (microRNA 124-2)
- NEFM (neurofilament medium chain)
- GDAP1L1 (ganglioside induced differentiation associated protein 1 like 1)
- CCDC33 (coiled-coil domain containing 33)
- ERGIC1 (endoplasmic reticulum-golgi intermediate compartment 1)
- MIR1253 (microRNA 1253)
- EXOC3L1 (exocyst complex component 3 like 1)
- SARM1 (sterile alpha and TIR motif containing 1)
- MGAT5B (alpha-1,6-mannosylglycoprotein 6-beta-N-acetylglucosaminyltransferase B)
- DPYSL2 (dihydropyrimidinase like 2)
- RNF13 (ring finger protein 13)
- CRH (corticotropin releasing hormone)
- GAS2L2 (growth arrest specific 2 like 2)
- CELF4 (CUGBP Elav-like family member 4)
- INA (internexin neuronal intermediate filament protein alpha)
- POU4F2 (POU class 4 homeobox 2)
- ERN2 (endoplasmic reticulum to nucleus signaling 2)
- VIPAS39 (VPS33B interacting protein, apical-basolateral polarity regulator, spe-39 homolog)
- CHST8 (carbohydrate sulfotransferase 8)
- GRM1 (glutamate metabotropic receptor 1)
- NEFH (neurofilament heavy chain)
- VRK3 (VRK serine/threonine kinase 3)
- FAM162A (family with sequence similarity 162 member A)
- KCNQ1DN (KCNQ1 downstream neighbor)
- GABRG2 (gamma-aminobutyric acid type A receptor subunit gamma2)
- RGS7BP (regulator of G protein signaling 7 binding protein)
- DPH2 (diphthamide biosynthesis 2)
- SLC35G2 (solute carrier family 35 member G2)
- POLR2A (RNA polymerase II subunit A)
- RXRB (retinoid X receptor beta)
- PKP4 (plakophilin 4)
- TAF3 (TATA-box binding protein associated factor 3)
- SIRT6 (sirtuin 6)
- CHGB (chromogranin B)
- CTNNA2 (catenin alpha 2)
- XPR1 (xenotropic and polytropic retrovirus receptor 1)
- DISP3 (dispatched RND transporter family member 3)
- SCAMP5 (secretory carrier membrane protein 5)
- MEIS3 (Meis homeobox 3)
- DNAJC6 (DnaJ heat shock protein family (Hsp40) member C6)
- SYT14 (synaptotagmin 14)
- TRMT61A (tRNA methyltransferase 61A)
- HOXD11 (homeobox D11)
- VSTM2A (V-set and transmembrane domain containing 2A)
- BARHL1 (BarH like homeobox 1)
- MPV17 (mitochondrial inner membrane protein MPV17)

Gene set: NRSE
